Organism: Caenorhabditis elegans
Source: Gene Ontology annotations
Aspect: biological process
Evidence codes: IMP mutant phenotype

Genes annotated directly (1):
- tub-1 (Tubby protein homolog 1): involved in, IMP PMID:31259686

Further genes annotated to more specific terms (22):
cebp-1, dlk-1, dma-1, ets-4, grdn-1, ima-3, kpc-1, lin-44, mak-2, mek-1, mkk-4, mlk-1, mls-2, mnr-1, plx-2, pmk-3, rig-6, unc-116, unc-5, unc-53, vab-3, zag-1

GO term: positive regulation of neurogenesis
Any process that activates or increases the frequency, rate or extent of neurogenesis, the generation of cells within the nervous system.
Identifier: GO:0050769
Synonyms: up regulation of neurogenesis; up-regulation of neurogenesis; upregulation of neurogenesis
Parent terms: is a positive regulation of cell development; is a regulation of neurogenesis; is a positive regulation of nervous system development
Regulates: positively regulates neurogenesis
Child terms with annotated genes: positive regulation of gliogenesis (2); positive regulation of axonogenesis (14); positive regulation of dendrite morphogenesis (6)
